Transcription factor: ZNF595 (zinc finger protein 595)
Species: Homo sapiens
Database: ChEA3 tissue library, heart
Content: genes co-expressed with the factor in samples of this tissue

Co-expressed genes (300):
ZNF141 ZNF721 KRABD5 ZNF543 ZBTB8B ZNF44 ZNF788P ZNF268 INO80D ZNF551 ZNF708 MRPL42 ZNF483 ZNF254 GPATCH2L ZNF549 ZNF790 ZNF546 ZNF426 ATAD2B EDRF1 HELB ZNF791 FAM227A ZNF431
MTO1 MORC3 CDKL5 EPC1 ASB3 FANCC ZNF776 ZBTB25 ZNF527 ZNF519 AGO3 ZBTB8A ARL17B ZNF273 ZNF548 MCPH1 ZNF615 FAM13A TMEM33 ZNF430 PUS7L ZNF333 ZNF714 FAM135A ZNF793
ZNF26 ZNF81 ZNF829 ZNF490 ERCC6L2 TULP4 BIRC6 ESCO1 MYO9A PCDHB11 USP8 ICE2 ZNF805 ZNF250 ZNF107 ZNF429 REV3L ZNF460 SRFBP1 CEP350 SMAD2 ASXL2 GPALPP1 HYCC2 GDAP2
CENPC MCM9 ZNF445 MTPAP MIER3 TTC21B ZBTB35 ABRAXAS1 ZNF674 ZNF680 ZNF91 HNRNPA1P54 ZNF570 ZNF17 ZNF451 ZBTB1 ZNF283 ZNF586 ZFP14 STK3 ZNF43 ZNF554 ZNF562 ZNF737 ZNF28
ZNF552 NRIP1 KRIT1 JMJD1C LMBR1 ELF2 BDP1 ZNF197 ARFGEF1 KAT6B ZNF14 MAPKAPK5 THAP9 LINC02210 TBC1D32 SCAF8 DENND4C ACVR2A RP11-1023L17.1 KIF6 EFCAB6 MKLN1 GDPGP1 MPHOSPH9 GPATCH2
ZNF644 MDM4 CRPPA ZNF614 USP6NL SHISA9 ZNF470 ZNF480 ZNF493 ZNF138 NCMAP SLC60A2 TMEM212 PHC3 SCAND2P ZNF329 RNF168 PTPRG THUMPD1 CDKAL1 SPATA6 RAPGEF6 ZNF462 ZNF678 SLC16A10
LCORL PDS5B ZNF101 TCEANC2 ARID2 DYRK2 ZNF701 RP11-47I22.4 SSTR2 TRAF6 DLEU1 ZNF625 ZNF37BP ZNF780A RP11-9J18.1 ZFP82 GSTO2 ZNF780B CCDC171 HERC1 WDFY3 ZNF557 APOL4 GABPB1 CREB1
MITD1 GIGYF2 ANGEL2 TNRC6B KIAA2012 WDFY2 SAG HINFP RICTOR CNKSR3 KLRD1 GEMIN6 OTULIN NCBP3 SMG1P3 STXBP4 CEP43 BTBD7 LIN54 NPFFR1 CUL5 ZNF573 DENND11 CEP192 POLK
CEP152 MIA2 ZNF726 SYDE2 ZBTB10 SLC13A4 ACKR2 SMAD5 CREG2 MLH3 DMAC2L ZNF876P SLC25A16 SLC35A3 PCDHA4 LRRC57 OPRD1 CRX EFCAB13 ZNF587 METTL6 ZBED6 RP11-58E21.1 KCNB1 MAP3K2
TRPM7 MAP3K4 PHLPP2 MTMR12 RLF SPATA7 ZNF33A ZNF529 UBR5 MTRFR EMSY PIK3C3 WRN ZNF850 ANKRD36C CCR4 FAM221A ZNF606 ZFX RBM26 SENP5 ZFYVE16 CCNT2 ZNF85 USP45
NOL9 BMPR1A DPY19L2P2 NMNAT1 RANBP2 GK5 UNC13B IYD ZKSCAN3 ZNF256 DFFA GSTCD LIFR SMG1P1 PEX1 PAPOLG MED17 UBN2 GRK3 CCT6A3P ZSCAN12 RP11-437B10.1 ZBTB44 ZNF782 MOGAT3
LONP2 TUT4 AL023806.1 ANKS4B AHCTF1 KLF8 ZNF623 ZNF844 SENP7 CA5A BTBD3 PTBP2 TIAM2 METTL15 DENND6A ZNF880 SP4 RP11-226E21.4 NUGGC GYG2P1 SETX MEF2C ZNF321P TLK2 DMXL2
